Organism: Homo sapiens
Source: Orphanet rare diseases and associated genes

Associated genes (2):
- HBB (hemoglobin subunit beta): part of a fusion gene, PMID:18932069
- HBD (hemoglobin subunit delta): part of a fusion gene, PMID:18932069

Disease: Hemoglobin Lepore-beta-thalassemia intermedia
Identifier: ORPHA:715135
Parent terms: is a Hemoglobin Lepore-beta-thalassemia syndrome
